Organism: Mus musculus
Source: Mouse Genome Informatics, Mammalian Phenotype annotations of single-gene genotypes

Genes whose perturbation gives this phenotype (30):
- Ctse (cathepsin E): Ctse<tm1Kjy>/Ctse<tm1Kjy> PMID:14769879
- Ccr6 (C-C motif chemokine receptor 6): Ccr6<tm1Lira>/Ccr6<tm1Lira> PMID:10843382
- Zap70 (zeta-chain (TCR) associated protein kinase): Zap70<tm1Dlo>/Zap70<tm1Dlo> PMID:15750595; Zap70<mrtle>/Zap70<rps> PMID:24164480; Zap70<mrtle>/Zap70<mrtle> PMID:24164480
- Prkdc (protein kinase, DNA activated, catalytic polypeptide): Prkdc<tm1Get>/Prkdc<tm1Get> PMID:9768755
- Klf13 (Kruppel-like transcription factor 13): Klf13<tm1Kren>/Klf13<tm1Kren> PMID:17442931
- Ptpn22 (protein tyrosine phosphatase, non-receptor type 22 (lymphoid)): Ptpn22<tm1.1Draw>/Ptpn22<tm1.1Draw> PMID:23619366; Ptpn22<tm1.1Draw>/Ptpn22<+> PMID:23619366
- Traf3ip3 (TRAF3 interacting protein 3): Traf3ip3<tm1b(KOMP)Wtsi>/Traf3ip3<tm1b(KOMP)Wtsi> PMID:26195727
- Cdkn2a (cyclin dependent kinase inhibitor 2A): Cdkn2a<tm2.1Rdp>/Cdkn2a<tm2.1Rdp> PMID:11544531
- Atm (ataxia telangiectasia mutated): Atm<tm1Awb>/Atm<tm1Awb> PMID:8689683; Atm<tm1Led>/Atm<tm1Led> PMID:8917548; Atm<tm1Awb>/Atm<tm1Awb> PMID:26310626
- Il7r (interleukin 7 receptor): Il7r<tm1Abra>/Il7r<tm1Abra> PMID:17325202
- Cyld (CYLD lysine 63 deubiquitinase): Cyld<tm1Scs>/Cyld<tm1Scs> PMID:16501569
- Esr1 (estrogen receptor 1 (alpha)): Esr1<tm1Ksk>/Esr1<tm1Ksk> PMID:11380688
- Itpkb (inositol 1,4,5-trisphosphate 3-kinase B): Itpkb<tm1Ssch>/Itpkb<tm1Ssch> PMID:14517551
- Ets1 (Ets proto-oncogene 1, transcription factor): Ets1<tm1.1Dds>/Ets1<tm1.1Dds> PMID:17339335
- Mmp19 (matrix metallopeptidase 19): Mmp19<tm1Rase>/Mmp19<tm1Rase> PMID:18523579
- Ciita (class II transactivator): Ciita<tm1Jpyt>/Ciita<tm1Jpyt> PMID:10452977
- Foxn1 (forkhead box N1): Foxn1<tm1.1Cbln>/Foxn1<tm1.1Cbln> PMID:22072979
- Xrcc6 (X-ray repair cross complementing 6): Xrcc6<tm1Fwa>/Xrcc6<tm1Fwa> PMID:9390689
- Cd7 (CD7 antigen): Cd7<tm1Bfh>/Cd7<tm1Bfh> PMID:9637484
- Cd59a (CD59a antigen): Cd59a<tm1Bpm>/Cd59a<tm1Bpm> PMID:17429844
- Sit1 (suppression inducing transmembrane adaptor 1): Sit1<tm1Lsmn>/Sit1<tm1Lsmn> PMID:16107703
- Themis (thymocyte selection associated): Themis<tm1Gasc>/Themis<tm1Gasc> PMID:19597499
- Tnfsf12 (tumor necrosis factor (ligand) superfamily, member 12): Tnfsf12<tm1Ash>/Tnfsf12<tm1Ash> PMID:16325585
- Irf1 (interferon regulatory factor 1): Irf1<tm1Mak>/Irf1<tm1Mak> PMID:8402903
- Nfkbia (nuclear factor of kappa light polypeptide gene enhancer in B cells inhibitor, alpha): Nfkbia<tm1.1Pjc>/Nfkbia<tm1.1Pjc> PMID:20696914
- Runx1 (runt related transcription factor 1): Runx1<tm1Yg>/Runx1<tm1Yg> PMID:17626615
- Nudcd3 (NudC domain containing 3): Nudcd3<em1(IMPC)Wtsi>/Nudcd3<em1(IMPC)Wtsi> PMID:38787962
- Nfkb2 (nuclear factor of kappa light polypeptide gene enhancer in B cells 2, p49/p100): Nfkb2<Lym1>/Nfkb2<Lym1> PMID:18025196
- Tsil (thymus specific insertion locus): Tsil<Tg(Myc)12ALvn>/Tsil<Tg(Myc)12ALvn> PMID:8786139
- Cadm1 (cell adhesion molecule 1): Cadm1<Gt(Ayu21-W34)Imeg>/Cadm1<Gt(Ayu21-W34)Imeg> PMID:22084409

Phenotype: increased double-positive T cell number
greater than the expected number of the subset of T cells found in the thymus that express both CD4 and CD8
Identifier: MP:0005091
Synonyms: increased CD4+CD8+ T cell count; increased CD4+CD8+ T cell numbers; increased double positive T cell number; increased double-positive T cell count; increased double-positive T cell numbers; increased double-positive T-cell numbers
Parent terms: is a abnormal double-positive T cell morphology; is a increased T cell number
